inner acrosomal membrane
Mus musculus, Gene Ontology annotations

The acrosomal membrane region that underlies the acrosomal vesicle and is located toward the sperm nucleus. This region is responsible for molecular interactions allowing the sperm to penetrate the zona pellucida and fuses with the egg plasma membrane.

Identifier: GO:0002079
Parent terms: is a cytoplasmic vesicle membrane; part of acrosomal membrane
Aspect: cellular component
Evidence codes: IBA biological aspect of ancestor; IDA direct assay; IEA electronic annotation; ISO sequence orthology; ISS sequence or structural similarity

Genes annotated directly (10):
- Tmem190 (transmembrane protein 190): is active in, IBA | located in, IDA (part of sperm) PMID:21273369
- Eqtn (equatorin, sperm acrosome associated): is active in, IBA | located in, IDA (part of sperm) PMID:19605790; IDA (part of sperm) PMID:20032212; IEA
- Trip11 (thyroid hormone receptor interactor 11): located in, ISO
- Tmem225 (transmembrane protein 225): located in, IDA (part of sperm; part of epididymis) PMID:25605614
- Creb3l4 (cAMP responsive element binding protein 3-like 4): located in, IEA
- Cd46 (CD46 antigen, complement regulatory protein): located in, IEA; ISO
- Spaca1 (sperm acrosome associated 1): located in, IEA
- Spaca4 (sperm acrosome associated 4): located in, IDA PMID:34556579; IEA; ISO
- Tmco2 (transmembrane and coiled-coil domains 2): located in, ISS; IEA; ISO
- Izumo3 (IZUMO family member 3): located in, IDA PMID:34114279; IEA
